# IKZF2

Organism: Homo sapiens
Source: miEAA, miRTarBase mature

microRNAs (54):
- hsa-miR-10b-3p
- hsa-miR-1236-3p
- hsa-miR-125b-5p
- hsa-miR-1260a
- hsa-miR-1260b
- hsa-miR-1277-5p
- hsa-miR-1290
- hsa-miR-1306-5p
- hsa-miR-130b-5p
- hsa-miR-188-3p
- hsa-miR-190a-3p
- hsa-miR-1972
- hsa-miR-204-5p
- hsa-miR-211-5p
- hsa-miR-30a-5p
- hsa-miR-30b-5p
- hsa-miR-30c-5p
- hsa-miR-30d-5p
- hsa-miR-30e-5p
- hsa-miR-3156-3p
- hsa-miR-3167
- hsa-miR-32-5p
- hsa-miR-374a-5p
- hsa-miR-376a-5p
- hsa-miR-3926
- hsa-miR-3938
- hsa-miR-4301
- hsa-miR-450b-5p
- hsa-miR-4650-5p
- hsa-miR-4755-5p
- hsa-miR-4760-5p
- hsa-miR-496
- hsa-miR-5004-3p
- hsa-miR-5006-3p
- hsa-miR-5011-5p
- hsa-miR-506-5p
- hsa-miR-520d-5p
- hsa-miR-524-5p
- hsa-miR-5588-3p
- hsa-miR-6083
- hsa-miR-623
- hsa-miR-627-3p
- hsa-miR-633
- hsa-miR-6805-5p
- hsa-miR-6832-3p
- hsa-miR-6844
- hsa-miR-6869-5p
- hsa-miR-7850-5p
- hsa-miR-8061
- hsa-miR-876-5p
- hsa-miR-877-3p
- hsa-miR-92a-3p
- hsa-miR-92b-3p
- hsa-miR-942-5p
